# lactone catabolic process

Organism: Macaca mulatta
Source: Gene Ontology annotations
Aspect: biological process
Evidence codes: IBA biological aspect of ancestor; IEA electronic annotation

The chemical reactions and pathways resulting in the breakdown of lactone.

Genes annotated directly (3):
- PON3 (paraoxonase 3): involved in, IBA; IEA
- PON2 (paraoxonase 2): involved in, IEA; IBA
- PON1 (paraoxonase 1): involved in, IBA; IEA

Identifier: GO:1901335
Synonyms: lactone breakdown; lactone catabolism; lactone degradation
Parent terms: is a catabolic process; is a lactone metabolic process
